ZKSCAN2 (zinc finger with KRAB and SCAN domains 2)
Homo sapiens, DoRothEA, low-confidence levels D and E

Confidence scale: A (highest, curated) to E (lowest, predicted from motifs or co-expression)

Confidence E, positive mode of regulation (198):
AAR2, ABRAXAS2, AIRIM, AMOTL2, ANKRD40, ARHGAP35, ASB8, ATMIN, ATRN, ATXN1L, ATXN7L3B, BCL9, BRF2, C12orf43, C17orf75, C6orf89, CBLL1, CCDC71, CCDC8, CCDC87, CCNJ, CHAMP1, CHD8, CKAP5, CLP1,
COQ7, CSTF1, CTR9, DBR1, DCAF7, DCBLD2, DCLRE1A, DDX28, DIS3L, DNAJC30, DOLK, DPF2, DSTYK, ELAC1, ENOX2, EPM2A, ERCC4, EXO5, EXOG, FAM13B, FAM168B, FBXO21, FBXO38, FECH, FEN1,
FUBP3, GCC1, GOSR1, GPR107, GSK3B, GSPT2, GTF3C4, HERC2, HIF1AN, HTATSF1, HUWE1, IARS2, ICE1, IFT70A, IFT70B, INCA1, IPO9, IREB2, KAT14, KAT5, KBTBD4, KCTD18, KDM3B, KDM4D, KIAA0232,
KIAA1143, KIF24, KIFBP, KLHL11, LANCL1, LANCL2, LARP7, LCMT2, MAD2L1, MAD2L1BP, MAGEE1, MAP10, MASP2, MED1, MED29, MEGF8, METTL16, MIF4GD, MOCS3, MPZL2, MRM2, MRS2, MTOR, NAIF1, NHLRC3,
NLRX1, NSD1, NUDT16, NUP133, PATZ1, PDIK1L, PDPK1, PEX3, PIK3R1, POFUT1, PRDM11, PRMT6, QNG1, RABGAP1, RAD17, RAD50, RAD54L2, RBBP4, RBM15B, RMDN1, RNF14, RNF26, RPL17, RPRD2, RPTOR,
RTL6, SALL2, SCAF8, SEC22C, SETD1B, SLC35B4, SMCR8, SMG8, SNRNP200, SRR, SUPT16H, SUV39H1, SYNC, TBCC, TECPR2, TFDP2, TGFBRAP1, TIRAP, TMEM185B, TMEM192, TMEM220, TMEM248, TMX4, TPR, TRIM24,
TRIM44, TRMO, TSPAN3, TSPYL5, TSTD2, TUBGCP5, UROD, USP19, USP27X, USP34, VAPB, VIRMA, WASHC5, WDR35, ZBED3, ZBTB39, ZBTB6, ZC3H10, ZC3H13, ZFP3, ZHX3, ZIK1, ZKSCAN5, ZMYND11, ZNF134,
ZNF155, ZNF174, ZNF175, ZNF200, ZNF212, ZNF268, ZNF275, ZNF287, ZNF3, ZNF304, ZNF33A, ZNF407, ZNF416, ZNF45, ZNF530, ZNF629, ZNF689, ZNF699, ZNF740, ZNF747, ZNF778, ZSCAN25, ZSCAN29
